Fructose-1,6-diphosphatase Deficiency
Rattus norvegicus, PathWhiz, Enrichment Map gene sets

Identifier: PW122106
Note: members projected from human orthologs

Genes (14):
Pck1 Pgam2 Fbp1 G6pc1 Mdh2 Gpi Galm Mpc1 Tpi1l2 Slc25a11 Hk2 Eno1 Aldoa Pank4
